collagen catabolic process (GO:0030574)
Homo sapiens, miEAA, GO Annotations indirect mature

microRNAs (262):
hsa-miR-181a-5p, hsa-miR-6508-3p, hsa-miR-34a-3p, hsa-miR-20b-5p, hsa-miR-6797-3p, hsa-miR-15b-5p, hsa-miR-423-5p, hsa-miR-6766-5p, hsa-miR-4691-5p, hsa-miR-15a-5p, hsa-miR-6798-5p, hsa-miR-1294, hsa-miR-34a-5p, hsa-miR-27b-3p, hsa-let-7f-5p, hsa-miR-520f-3p, hsa-miR-222-3p, hsa-miR-202-3p, hsa-miR-133a-3p, hsa-miR-4433a-3p, hsa-miR-489-3p, hsa-miR-4633-3p, hsa-miR-1285-3p, hsa-miR-3158-3p, hsa-miR-126-3p,
hsa-miR-133a-5p, hsa-miR-99b-3p, hsa-miR-3171, hsa-miR-215-5p, hsa-miR-1271-5p, hsa-miR-548at-5p, hsa-let-7e-5p, hsa-miR-539-5p, hsa-miR-192-5p, hsa-miR-1304-5p, hsa-miR-3622b-3p, hsa-miR-4476, hsa-miR-3202, hsa-miR-612, hsa-miR-6086, hsa-miR-1277-5p, hsa-miR-6834-5p, hsa-miR-4726-5p, hsa-miR-520g-3p, hsa-miR-4253, hsa-miR-892b, hsa-miR-29b-1-5p, hsa-miR-7157-5p, hsa-miR-1226-5p, hsa-miR-6792-3p,
hsa-miR-6785-5p, hsa-miR-145-3p, hsa-miR-140-5p, hsa-miR-3928-3p, hsa-miR-1-3p, hsa-miR-29b-2-5p, hsa-miR-661, hsa-miR-4690-3p, hsa-miR-135a-5p, hsa-miR-31-5p, hsa-miR-411-5p, hsa-miR-24-3p, hsa-miR-519d-3p, hsa-miR-1273h-5p, hsa-miR-296-3p, hsa-miR-526b-3p, hsa-miR-6721-5p, hsa-miR-6738-5p, hsa-miR-3672, hsa-miR-1238-3p, hsa-miR-543, hsa-miR-670-3p, hsa-miR-181c-3p, hsa-miR-6756-5p, hsa-miR-21-5p,
hsa-miR-150-5p, hsa-miR-944, hsa-miR-1233-5p, hsa-miR-203a-5p, hsa-miR-3153, hsa-miR-6089, hsa-miR-6739-5p, hsa-miR-17-5p, hsa-miR-4640-5p, hsa-miR-148b-3p, hsa-miR-6864-3p, hsa-miR-5707, hsa-miR-22-3p, hsa-miR-20a-5p, hsa-miR-4794, hsa-miR-6783-5p, hsa-miR-502-5p, hsa-miR-769-5p, hsa-miR-892a, hsa-miR-3187-5p, hsa-miR-152-3p, hsa-miR-6791-5p, hsa-miR-6822-3p, hsa-miR-5011-5p, hsa-miR-3921,
hsa-miR-491-5p, hsa-miR-628-3p, hsa-miR-140-3p, hsa-miR-9-3p, hsa-miR-106b-5p, hsa-miR-2861, hsa-miR-4322, hsa-miR-335-5p, hsa-miR-2053, hsa-miR-4293, hsa-miR-4697-3p, hsa-miR-4786-5p, hsa-miR-4693-5p, hsa-miR-424-5p, hsa-miR-204-5p, hsa-miR-708-5p, hsa-miR-6799-5p, hsa-miR-6885-5p, hsa-miR-193a-3p, hsa-miR-5194, hsa-miR-100-5p, hsa-miR-4779, hsa-miR-6772-5p, hsa-miR-92a-3p, hsa-miR-4728-3p,
hsa-miR-6780a-5p, hsa-miR-30a-5p, hsa-miR-3689b-3p, hsa-miR-103a-3p, hsa-miR-4775, hsa-miR-155-5p, hsa-miR-6796-3p, hsa-let-7c-3p, hsa-miR-6838-5p, hsa-miR-6500-5p, hsa-miR-1266-5p, hsa-miR-4292, hsa-miR-6733-5p, hsa-miR-4502, hsa-miR-7854-3p, hsa-miR-7158-5p, hsa-miR-203a-3p, hsa-miR-195-5p, hsa-miR-218-5p, hsa-miR-4653-5p, hsa-miR-939-3p, hsa-miR-3149, hsa-miR-320a-3p, hsa-miR-760, hsa-miR-211-5p,
hsa-miR-7106-5p, hsa-miR-30b-3p, hsa-miR-221-3p, hsa-miR-3689a-3p, hsa-miR-8085, hsa-miR-6749-3p, hsa-miR-6731-5p, hsa-miR-3622a-3p, hsa-miR-145-5p, hsa-miR-544a, hsa-miR-3135b, hsa-miR-9-5p, hsa-miR-331-3p, hsa-miR-146b-5p, hsa-miR-7162-3p, hsa-miR-6734-5p, hsa-miR-26b-5p, hsa-miR-497-5p, hsa-miR-4768-3p, hsa-miR-484, hsa-miR-148a-3p, hsa-miR-4518, hsa-miR-328-3p, hsa-miR-5189-5p, hsa-miR-139-5p,
hsa-miR-93-3p, hsa-miR-130b-3p, hsa-miR-328-5p, hsa-miR-27a-3p, hsa-miR-6758-5p, hsa-miR-6849-3p, hsa-miR-8066, hsa-miR-487a-3p, hsa-miR-590-3p, hsa-miR-6842-3p, hsa-miR-325, hsa-miR-524-5p, hsa-miR-6874-5p, hsa-miR-302c-3p, hsa-miR-615-3p, hsa-miR-5787, hsa-miR-767-5p, hsa-miR-149-3p, hsa-miR-183-5p, hsa-miR-609, hsa-miR-8057, hsa-miR-4712-3p, hsa-miR-451a, hsa-miR-6860, hsa-miR-133b,
hsa-miR-6765-3p, hsa-miR-3924, hsa-miR-6876-5p, hsa-miR-5685, hsa-miR-4649-3p, hsa-miR-125a-5p, hsa-miR-338-3p, hsa-miR-3915, hsa-miR-127-3p, hsa-miR-107, hsa-miR-452-5p, hsa-miR-4455, hsa-miR-138-5p, hsa-miR-3184-5p, hsa-miR-942-3p, hsa-miR-4735-5p, hsa-miR-16-5p, hsa-miR-4290, hsa-miR-132-3p, hsa-miR-29c-3p, hsa-miR-10a-5p, hsa-miR-377-5p, hsa-miR-6769a-3p, hsa-miR-655-5p, hsa-miR-29b-3p,
hsa-miR-4505, hsa-miR-6076, hsa-miR-4710, hsa-miR-126-5p, hsa-miR-6862-5p, hsa-miR-4265, hsa-miR-4430, hsa-miR-4318, hsa-miR-6856-5p, hsa-miR-4728-5p, hsa-miR-6805-5p, hsa-miR-143-3p, hsa-miR-3689c, hsa-miR-190a-3p, hsa-miR-4296, hsa-miR-96-5p, hsa-miR-1914-3p, hsa-miR-4291, hsa-miR-6742-3p, hsa-miR-664a-5p, hsa-miR-139-3p, hsa-miR-3652, hsa-miR-99a-3p, hsa-miR-4310, hsa-miR-767-3p,
hsa-miR-4738-5p, hsa-miR-6779-5p, hsa-miR-544b, hsa-miR-125b-5p, hsa-miR-93-5p, hsa-miR-4286, hsa-miR-154-3p, hsa-miR-29a-3p, hsa-miR-6778-5p, hsa-miR-124-3p, hsa-miR-302a-5p, hsa-miR-6883-5p
